# protein import into peroxisome matrix

Organism: Candidozyma auris
Source: Gene Ontology annotations
Aspect: biological process
Evidence codes: IEA electronic annotation

The import of proteins into the peroxisomal matrix. A peroxisome targeting signal (PTS) binds to a soluble receptor protein in the cytosol, and the resulting complex then binds to a receptor protein in the peroxisome membrane and is imported. The cargo protein is then released into the peroxisome matrix.

Genes annotated directly (1):
- B9J08_004439: acts upstream of or within, IEA

Further genes annotated to more specific terms (1):
CJI97_000866

Identifier: GO:0016558
Synonyms: peroxisome matrix protein import; protein transport to peroxisome matrix
Parent terms: is a peroxisomal membrane transport; is a protein transmembrane import into intracellular organelle; is a protein localization to peroxisome; is a establishment of protein localization to peroxisome
Child terms with annotated genes: protein import into peroxisome matrix, docking (1)
